Transcription factor: SETBP1 (SET binding protein 1)
Species: Homo sapiens
Database: ChEA3 tissue library, breast
Content: genes co-expressed with the factor in samples of this tissue

Co-expressed genes (300):
FRY, TCF4, ITPR1, PPP1R12B, KIAA1217, ARID1B, GLI3, LPP, TGFBR3, RERE, CBX7, CACNA1C, SLIT3, TRAK1, NFIA, RREB1, LTBP2, MACF1, KCTD12, ITPR2, SPARCL1, PDZRN3, UTRN, LMOD1, FILIP1L,
CTSO, COL14A1, ISM1, DCN, PCDHGB7, MFAP4, LPAR6, SEMA5A, DDX17, SMOC2, DENND2B, ZNF532, SMARCA2, TIMP3, DNAAF9, ECM2, OMD, PTPRB, CYBRD1, ACTA2, IGF1, IGSF10, DST, VPS13D, TSHZ3,
RAI2, RUNX1T1, NISCH, ADAMTS5, OLFML1, SERPING1, ATF7, GASK1B, MRTFB, AFF1, CACHD1, LAMA2, ZBTB20, PALMD, BMPR2, BTG2, RP11-384K6.6, ZBTB7C, ZNF264, COL16A1, CXCL12, MYH11, SSPN, PER2, EEF2K,
GLT8D2, PODN, CHD9, CD34, AKAP13, DCHS1, WDR7, NHSL2, RUNX1, ASH1L, EGR2, GALNT16, MCC, RNASE4, PDGFD, PLEKHG1, OGN, LRP2, N4BP2L2, RHOJ, HLF, SELENOP, PDLIM3, ZNF436, MXRA5,
LDB2, ZFP36L1, GSN, PTPRT, LHFPL6, SRRM2, LRP1, C1RL, AUTS2, AQP1, ITGA1, MPDZ, FMO2, EBF1, OSBPL1A, JAM2, SNRK, ANGPTL1, NOSTRIN, KCNC4, LIFR, ITGA9, ABCA10, KANSL1, BRD10,
FOXO3, SIRPA, ZNF521, CHL1, ANK2, TMEM98, C1R, PLXNC1, NCOA1, SYNPO2, CYYR1, SKI, KIF13A, ZNF608, H6PD, BAZ2B, HEPH, LRIG1, MFAP5, EGFLAM, SZT2, PHLDB1, DAAM2, CLSTN2, PCDHGC3,
BOC, SCN4B, C1S, CCDC80, BLTP1, A2M, LBH, MARF1, CD302, GPNMB, BICRAL, IGF2, PCDH18, SPG11, SH3PXD2B, SEMA6A, SVEP1, ADGRA2, PIK3R1, MED12, WDTC1, CPXM2, NFAT5, ANO1, KMT2D,
ARID1A, EVC2, LTBP3, KMT2E, ATP5MC2P3, DIPK2B, FLT1, SERPINF1, SASH1, HERC1, KIAA1671, RGL1, PLPP3, SELENON, ISLR, CALCOCO1, TNS2, THSD4, AFF3, FYCO1, NAV1, EDNRA, PCDH12, PER3, MRC2,
RP11-274B21.2, TXNIP, TCF12, NFIC, SPEN, SH3PXD2A, EGR1, STAT6, LENG8, ATF7IP, PATJ, KDR, THBS2, CELSR1, EZH1, SLCO2B1, PLN, ARID5B, MTMR10, SYNE2, AHDC1, CRTC3, ZNF528, FNIP2, TNN,
RAPGEF5, KDM4C, DIXDC1, ABCA6, RP11-126O22.1, CDH11, ECHDC2, NIP7P3, CHSY1, VPS13C, CD93, ADGRL4, SESN3, DEPP1, CIITA, EP300, IRAG1, BHLHE40, TANC1, MN1, RP11-184I16.3, NOD1, IGHA2, SCARA5, GIMAP6,
ZNF814, COL12A1, NTN4, FOS, DNAH5, JCHAIN, ITPKB, TEK, SLC7A8, MATN2, PALD1, JUN, DGLUCY, MTUS1, FCGRT, CFLAR, ARHGEF40, MTND4P14, PDGFRB, COL15A1, SYNE1, ANTXR1, LRRC37A2, RP11-206L10.2, LIMS2,
TBX3, CNN1, CPXM1, SLC35E2B, CDON, PLSCR4, LAMA4, PLA2R1, TNRC6C, CDH5, FXYD6, KIDINS220, VEGFD, KLF9, FIBIN, XYLT1, IGHD3-16, ADD1, ADCY4, RBM33, KLHL3, RBMS3, SNX33, PRDM2, RASA4
